Relations of Homo sapiens SLC12A2 in curated interaction databases, through Pathway Commons

SLC12A2 interacts with AFDN (BioGRID) [PMID 34079125]; AGR2 (BioGRID) [PMID 30575818]; AK1 (IntAct/BioGRID) [PMID 26496610]; ANKFY1 (BioGRID) [PMID 34079125]; APLNR (BioGRID) [PMID 33961781]; ARF6 (BioGRID) [PMID 34079125, 35844135]; ARL1 (BioGRID) [PMID 35844135]; ARL14 (BioGRID) [PMID 35844135]; ARL4C (BioGRID) [PMID 35844135]; ATG12 (BioGRID) [PMID 34079125]; ATP2A1 (BioGRID) [PMID 34079125]; ATP4A (BioGRID) [PMID 17255364]; B3GAT1 (BioGRID) [PMID 34079125]; BCAP31 (BioGRID) [PMID 34079125]; BET1 (IntAct/BioGRID) [PMID 29568061]; C11orf52 (BioGRID) [PMID 34079125]; C3orf52 (BioGRID) [PMID 33961781]; CANX (IntAct/BioGRID) [PMID 29568061, 35271311]; CAV1 (BioGRID) [PMID 34079125]; CCDC47 (BioGRID) [PMID 35271311]; CCDC8 (BioGRID) [PMID 24711643]; CD79A (BioGRID) [PMID 33961781]; CD9 (IntAct) [PMID 26686862]; CDC25C (BioGRID) [PMID 35271311]; CDC42 (BioGRID) [PMID 31871319].
SLC12A2 interacts with CDH1 (BioGRID) [PMID 25468996]; CDKN2AIP (IntAct/BioGRID) [PMID 26496610]; CFTR (IntAct) [PMID 36012204]; CKAP4 (BioGRID) [PMID 34079125]; CLGN (BioGRID) [PMID 33961781]; CNGA4 (BioGRID) [PMID 33961781]; COMMD1 (BioGRID) [PMID 23515529]; COX8A (BioGRID) [PMID 34079125]; CTDSPL (IntAct/BioGRID) [PMID 27880917]; CUL7 (BioGRID) [PMID 24711643]; CXADR (BioGRID) [PMID 34079125]; CYP2C9 (BioGRID) [PMID 34079125]; DERL1 (BioGRID) [PMID 34079125]; DHCR24 (BioGRID) [PMID 33961781]; DHFR2 (BioGRID) [PMID 34079125]; DIRAS3 (BioGRID) [PMID 34079125]; DLK1 (BioGRID) [PMID 33961781]; DNAJC1 (BioGRID) [PMID 33957083]; DNAJC16 (BioGRID) [PMID 33957083]; DNAJC25 (BioGRID) [PMID 33957083]; DNAJC5 (BioGRID) [PMID 33957083]; DNAJC5B (BioGRID) [PMID 33957083]; E2F1 (BIND) [PMID 12808131]; EBAG9 (BioGRID) [PMID 34079125]; EFNB1 (BioGRID) [PMID 33961781].
SLC12A2 interacts with EGFR (BioGRID) [PMID 24797263]; ELOVL5 (BioGRID) [PMID 34079125]; EMD (BioGRID) [PMID 34079125]; ENTREP1 (BioGRID) [PMID 26186194]; EPB41L4A (BioGRID) [PMID 34079125]; EPHA4 (IntAct/BioGRID) [PMID 35384245]; EPHA7 (IntAct/BioGRID) [PMID 35384245]; ERGIC1 (BioGRID) [PMID 34079125]; ERGIC2 (BioGRID) [PMID 34079125]; ESR1 (IntAct/BioGRID) [PMID 31527615]; ESR2 (BioGRID) [PMID 29509190]; EZR (IntAct/DIP/BioGRID) [PMID 22570591, 24555568, 34079125]; FFAR1 (BioGRID) [PMID 33961781]; FLOT1 (BioGRID) [PMID 34079125]; GJA1 (BioGRID) [PMID 34079125]; GJD3 (BioGRID) [PMID 34079125]; GNG12 (BioGRID) [PMID 26344197]; GPR35 (BioGRID) [PMID 33961781]; HLA-DMB (BioGRID) [PMID 33961781]; HRAS (IntAct/BioGRID) [PMID 30194290, 30442766, 30639242]; HSD17B11 (BioGRID) [PMID 34079125]; HSD3B7 (BioGRID) [PMID 34079125]; HSPA12A (BioGRID) [PMID 33957083]; HSPA8 (IntAct) [PMID 29568061]; HTR3A (IntAct/BioGRID) [PMID 28514442, 33961781].
SLC12A2 interacts with ILK (IntAct/BioGRID) [PMID 25852190]; KCNC3 (BioGRID) [PMID 33961781]; KCNE3 (BioGRID) [PMID 33961781]; KCNK3 (IntAct) [PMID 36012204]; KRAS (IntAct/BioGRID) [PMID 30194290, 30442766, 30639242, 34079125]; LAMP1 (IntAct/BioGRID) [PMID 29568061, 34079125]; LAMP2 (BioGRID) [PMID 34079125]; LAMP3 (BioGRID) [PMID 34079125]; LAMTOR1 (BioGRID) [PMID 34079125]; LCK (BioGRID) [PMID 34079125]; LGALS3 (IntAct/BioGRID) [PMID 24755837, 26186194, 28514442, 33961781]; LGALS8 (IntAct/BioGRID) [PMID 26186194, 28514442, 33961781]; LGALS9 (IntAct/BioGRID) [PMID 26186194, 28514442, 31995728, 33961781]; LGALS9B (BioGRID) [PMID 33961781]; LGALS9C (IntAct/BioGRID) [PMID 26186194, 28514442, 33961781]; LMAN1 (BioGRID) [PMID 34079125]; LMBR1L (BioGRID) [PMID 31073040]; LNPK (BioGRID) [PMID 34079125]; LRRC59 (BioGRID) [PMID 34079125]; LRRK2 (IntAct) [PMID 31046837]; LYN (BioGRID) [PMID 34079125]; MAPK14 (BioGRID) [PMID 14563843]; MAPT (IntAct) [PMID 35063084]; MARCHF1 (BioGRID) [PMID 33961781]; MARCKS (BioGRID) [PMID 34079125].
SLC12A2 interacts with MAX (BIND) [PMID 12808131]; MCOLN3 (BioGRID) [PMID 26186194]; MOB2 (BioGRID) [PMID 37536630]; MS4A15 (BioGRID) [PMID 33961781]; MYC (BIND) [PMID 12808131]; NRAS (IntAct/BioGRID) [PMID 30194290, 30442766, 30639242]; NTRK1 (BioGRID) [PMID 25921289]; NUDCD2 (BioGRID) [PMID 32665550]; OBSL1 (BioGRID) [PMID 31343991]; OCLN (BioGRID) [PMID 34079125]; OR10H2 (BioGRID) [PMID 33961781]; OTULINL (BioGRID) [PMID 31056421]; OXSR1 (IntAct/HPRD) [PMID 16669787, 17721439]; PANX1 (BioGRID) [PMID 34079125]; PARD3 (BioGRID) [PMID 34079125]; PIGH (BioGRID) [PMID 33961781]; PKHD1 (BioGRID) [PMID 34079125]; PLEKHA4 (BioGRID) [PMID 31091453]; PMAIP1 (BioGRID) [PMID 32913203]; PRKACA (BioGRID) [PMID 33957083]; PRKN (BioGRID) [PMID 35256949]; PSCA (BioGRID) [PMID 33961781]; PTEN (BioGRID) [PMID 30631154]; PTGIR (IntAct/BioGRID) [PMID 28514442, 33961781]; PTPN1 (BioGRID) [PMID 32877691].
SLC12A2 interacts with PXMP2 (BioGRID) [PMID 34079125]; RAB11A (BioGRID) [PMID 34079125]; RAB2A (BioGRID) [PMID 34079125]; RAB35 (BioGRID) [PMID 34079125]; RAB3B (BioGRID) [PMID 34079125]; RAB4A (BioGRID) [PMID 34079125]; RAB5A (BioGRID) [PMID 34079125]; RAB5C (BioGRID) [PMID 34079125]; RAB7A (BioGRID) [PMID 34432599]; RAB9A (BioGRID) [PMID 34079125]; RAC1 (BioGRID) [PMID 31871319]; RAC2 (BioGRID) [PMID 31871319]; RAC3 (BioGRID) [PMID 31871319]; RDX (BioGRID) [PMID 34079125]; REEP5 (BioGRID) [PMID 34079125]; RHOA (BioGRID) [PMID 31871319]; RHOB (BioGRID) [PMID 31871319, 34079125]; RHOC (BioGRID) [PMID 31871319]; RHOD (BioGRID) [PMID 31871319]; RHOF (BioGRID) [PMID 31871319]; RHOG (BioGRID) [PMID 31871319]; RHOH (BioGRID) [PMID 31871319]; RHOJ (BioGRID) [PMID 31871319]; RHOQ (BioGRID) [PMID 31871319]; RHOU (BioGRID) [PMID 31871319].
SLC12A2 interacts with RHOV (BioGRID) [PMID 31871319]; RND1 (BioGRID) [PMID 31871319]; RND2 (BioGRID) [PMID 31871319]; RND3 (BioGRID) [PMID 31871319]; RNF149 (BioGRID) [PMID 33961781]; RNF4 (BioGRID) [PMID 29180619]; RNF43 (BioGRID) [PMID 34702444]; RPN1 (BioGRID) [PMID 34079125]; RPN2 (BioGRID) [PMID 34079125]; RPS6KA2 (BioGRID) [PMID 31678930]; SEC13 (BioGRID) [PMID 22939629]; SEC61B (BioGRID) [PMID 32788342, 34079125]; SEC62 (BioGRID) [PMID 34079125]; SEC63 (BioGRID) [PMID 33957083]; SFPQ (IntAct/BioGRID) [PMID 30021884]; SHISAL1 (BioGRID) [PMID 33961781]; SIDT2 (BioGRID) [PMID 33961781]; SRSF1 (BioGRID) [PMID 35271311]; SSR1 (BioGRID) [PMID 34079125]; ST7 (BioGRID) [PMID 29395067]; STK39 (BioGRID/HPRD) [PMID 14563843, 16669787]; STX4 (BioGRID) [PMID 34079125]; STX6 (BioGRID) [PMID 34079125]; STX7 (BioGRID) [PMID 34079125]; TAF1 (BIND) [PMID 12808131].
SLC12A2 interacts with TCTN3 (IntAct/BioGRID) [PMID 26638075]; TGOLN2 (IntAct/BioGRID) [PMID 29568061, 35696571]; TMED10 (BioGRID) [PMID 35271311]; TMED6 (IntAct/BioGRID) [PMID 28514442]; TMEM17 (IntAct/BioGRID) [PMID 26638075]; TMEM192 (BioGRID) [PMID 35271311]; TMEM216 (IntAct/BioGRID) [PMID 26638075]; TMT1A (BioGRID) [PMID 34079125]; TRIM67 (BioGRID) [PMID 36215168]; TTYH1 (BioGRID) [PMID 33961781]; VIRMA (BioGRID) [PMID 29507755]; WNK1 (HPRD) [PMID 16669787]; YWHAH (IntAct/BioGRID) [PMID 36931259]; ZACN (BioGRID) [PMID 26186194]; ZDHHC12 (BioGRID) [PMID 33961781]; ZFPL1 (BioGRID) [PMID 34079125].